medrysone
Homo sapiens, DSigDB

Evidence: ChEMBL activity

Targets (1):
- NFE2L2 (NFE2 like bZIP transcription factor 2): Potency 58.0 nM
